Gene set: PMC5364060-NIHMS808256-supplement-supp table1.xlsx-EG1 Pathways Down - Genes-Xenobiotic Metabolism
Species: Homo sapiens
Database: Enrichr library Rummagene signatures
Study: PMC5364060
Set type: gene sets mined from supplementary tables of open-access papers
Resource: https://rummagene.com/

Labelled down (47):
- HGFAC (HGF activator)
- IGFBP1 (insulin like growth factor binding protein 1)
- PTGES (prostaglandin E synthase)
- RAP1GAP (RAP1 GTPase activating protein)
- PMM1 (phosphomannomutase 1)
- EPHX1 (epoxide hydrolase 1)
- ABCD2 (ATP binding cassette subfamily D member 2)
- BCAR1 (BCAR1 scaffold protein, Cas family member)
- CROT (carnitine O-octanoyltransferase)
- CYP4F3 (cytochrome P450 family 4 subfamily F member 3)
- SAR1B (secretion associated Ras related GTPase 1B)
- PGRMC1 (progesterone receptor membrane component 1)
- CYP26A1 (cytochrome P450 family 26 subfamily A member 1)
- APOE (apolipoprotein E)
- LCAT (lecithin-cholesterol acyltransferase)
- TMEM97 (transmembrane protein 97)
- NINJ1 (ninjurin 1)
- TKFC (triokinase and FMN cyclase)
- AQP9 (aquaporin 9)
- PTGES3 (prostaglandin E synthase 3)
- SLC1A5 (solute carrier family 1 member 5)
- CASP6 (caspase 6)
- ENPEP (glutamyl aminopeptidase)
- CYP17A1 (cytochrome P450 family 17 subfamily A member 1)
- CYP2E1 (cytochrome P450 family 2 subfamily E member 1)
- ID2 (inhibitor of DNA binding 2)
- HMOX1 (heme oxygenase 1)
- PYCR1 (pyrroline-5-carboxylate reductase 1)
- IGFBP4 (insulin like growth factor binding protein 4)
- UPP1 (uridine phosphorylase 1)
- GSTT2 (glutathione S-transferase theta 2 (gene/pseudogene))
- NPC1 (NPC intracellular cholesterol transporter 1)
- HNF4A (hepatocyte nuclear factor 4 alpha)
- GCLC (glutamate-cysteine ligase catalytic subunit)
- PGD (phosphogluconate dehydrogenase)
- XDH (xanthine dehydrogenase)
- BLVRB (biliverdin reductase B)
- FBP1 (fructose-bisphosphatase 1)
- IRF8 (interferon regulatory factor 8)
- UGDH (UDP-glucose 6-dehydrogenase)
- AOX1 (aldehyde oxidase 1)
- PTGDS (prostaglandin D2 synthase)
- GSTT2B (glutathione S-transferase theta 2B)
- VTN (vitronectin)
- ABCC2 (ATP binding cassette subfamily C member 2)
- MTHFD1 (methylenetetrahydrofolate dehydrogenase, cyclohydrolase and formyltetrahydrofolate synthetase 1)
- NQO1 (NAD(P)H quinone dehydrogenase 1)
